# triacyl lipopeptide binding

Organism: Macaca mulatta
Source: Gene Ontology annotations
Aspect: molecular function
Evidence codes: IBA biological aspect of ancestor; IEA electronic annotation

Binding to a lipopeptide containing a nonprotein moiety consisting of three acyl groups.

Genes annotated directly (1):
- TLR2 (toll like receptor 2): enables, IBA; IEA

Identifier: GO:0042497
Synonyms: triacylated lipopeptide binding
Parent terms: is a lipopeptide binding
